Organism: Homo sapiens
Source: Rat Genome Database disease ontology annotations
Evidence codes: IAGP association of genotype and phenotype

Genes annotated directly (1):
- NEB (nebulin): IAGP from ClinVar; IAGP from OMIM; IAGP from ClinVar PMID:10051637; 10 more

Disease: arthrogryposis multiplex congenita-6
An arthrogryposis multiplex congenita characterized by congenital joint contractures, dysmorphic facial features, distal skeletal anomalies with clenched hands and clubfeet, and edema with fetal hydrops and that has material basis in homozygous or compound heterozygous mutation in the NEB gene on chromosome 2q23.
Identifier: DOID:0070336
Synonyms: AMC6
Parent terms: is a arthrogryposis multiplex congenita
